Organism: Schizosaccharomyces pombe
Source: Gene Ontology annotations
Aspect: biological process
Evidence codes: IC inferred by curator

Genes annotated directly: involved in, IC (11):
mdm10, mtx1, mtx2, sam50, tim10, tim9, tom20, tom40, tom5, tom6, tom7

GO term: beta barrel protein insertion into mitochondrial outer membrane
The import of beta barrel proteins from the cytosol and their insertion into the mitochondrial outer membrane.
Identifier: GO:7770063
Synonyms: TOM-SAM pathway
Parent terms: is a intracellular protein transport; is a protein insertion into mitochondrial outer membrane; is a protein localization to mitochondrion; is a protein localization to membrane; is a mitochondrial protein import pathway
